Organism: Homo sapiens
Source: ChEA3 tissue library, prostate
Content: genes co-expressed with the factor in samples of this tissue

Co-expressed genes (300):
ZNF506, ADGRE2, ZNF382, ATP6V0A2, CDKL5, C5AR2, ZNF430, ZNF626, ZNF383, NANOG, CACNA1A, ZNF431, RP11-307A17.2, ZNF713, ARL10, FAM221A, ZNF793, CA5A, EPB41L4A, SLC38A6, GABPB2, TAF8, RSPH3, ZNF774, MTO1,
ZNF611, RPS6KA5, WHAMMP3, TRIM72, PCDHA4, KIR3DX1, OPA3, HOOK3, PLA2G4C, CRYBB2P1, ABRAXAS1, ALG11, ZNF493, RP11-646I6.3, ZDHHC15, ZNF554, ZNF788P, ZNF225, GPALPP1, SPEF2, TOGARAM2, SLC35E3, PPP5D1P, MYO9A, SAG,
COL28A1, LRRC57, CTD-2554C21.2, ZNF665, CATSPERG, SANBR, SLC14A2, TYW5, REL, KCNK6, RASGRP3, ZNF562, TEX9, C4BPB, ATP10B, HINFP, GYG2P1, ODF2L, DCDC1, USP49, TRMT9B, KYNU, ZNF26, FRK, POU5F2,
ZNF670-ZNF695, UGGT2, KLHL33, ABCC9, PCDHB1, ACOT11, ZNF347, EYS, ASPA, CCDC122, WTIP, HCAR1, NIBAN3, ASB3, WDPCP, CEP112, AP3B2, ZNF891, NPAP1, KCNE4, PPP2R2B, SLC24A4, ABCA9, CCDC30, TMEM45A,
OLA1P3, CORIN, HSD17B2, KLF8, RP11-308D16.2, AGO3, MCF2L2, TSPAN10, RABGAP1L, RP11-286N22.8, RP11-153M7.3, THAP6, PEAK1, FAM241A, TCAF2, NEDD4, PRDM5, ZNF333, HELB, RPAP2, WHAMMP2, HERC2P8, PLEKHA5, MIPOL1, BCAS4,
SMAD2, FCAR, ZNF70, ZNF8, SLC60A2, SBF2, C8orf34, NOPCHAP1, KPNA5, CHST12, SLFN12L, KLHL6, KLRD1, CYB5R4, HERC2P5, INTS6, IKZF3, LRCH3, C2orf81, AL023806.1, B4GALNT2, ZNF555, ZNF674, ZNF200, DNAH11,
ZNF519, ZNF850, FAM227A, CFLAR, BAZ2B, ZNF69, HLA-DQA1, GOLGA8R, NOS1, ITK, CFAP54, MBD5, ZNF345, TBCK, KIAA1328, ZNF660, CCR4, FGF13, RP11-10O17.1, ZC3H11D, SFT2D2, MYORG, C12orf76, INTU, SPATA6L,
ZBTB25, RNF217, AP4S1, VTI1A, SP100, C4orf36, RP11-455G16.1, KCNV1, MAGI2, ERVW-1, ATXN3, DPY19L2P2, CREBRF, ZNF556, INO80C, SULT1B1, FSIP2, FBXL20, FBXL2, CACNB4, GPR155, ORC4, MGAT4C, MX2, DAPK2,
DMAC2L, LRMDA, GSG1, ZSCAN5A, CCDC125, CTCFL, EFHC1, CAPS2, ZNF529, FRRS1L, ZC3H12D, CFAP97D1, LARGE1, ZBTB8B, GADL1, ZFP14, LTO1, RAD51D, EFCAB6, KIAA2012, BCO2, HTN1, MEFV, ALPK1, CHRNA7,
XKR4, MTRFR, USP6NL, TLCD2, CYSLTR1, CHST6, SCIN, DDX60L, XKR9, PGBD4, IRAK1BP1, ANKS4B, GTF2IP7, TTC7B, DAND5, ADCY2, PXYLP1, CACNG8, EMP2, KIF6, PTCHD1, HACE1, FAM228B, ZNF292, EFCAB13,
AKR1B15, MR1, RP5-1000K24.2, UTY, ASTN2, C3orf62, FMN1, ARIH1, RP11-484L7.2, RNF125, SHISA9, QPRT, TBC1D8B, APOL4, GALR1, MCFD2, ADAM32, SYNE3, USP8, AC073065.3, RP11-111M22.2, ATP9B, ZNF283, MLANA, CSMD3,
TET2, ZNF470, SRGAP1, RP11-551L14.4, CSPG4P12, FAM47E, ZNF426, C5AR1, ZNF440, TPH2, GTF2IRD2, NOTCH2NLA, ZNF445, CTD-2245F17.3, SPN, GPR82, WDFY2, IRGQ, GPLD1, CLN5, PARP15, AC156455.2, ATAD2B, ADAMTSL3, ANKLE1

Transcription factor: ZNF486 (zinc finger protein 486)
